Organism: Homo sapiens
Source: Enrichr library Rummagene kinases
Set type: gene sets mined from supplementary tables of open-access papers
Resource: https://rummagene.com/

Genes (18):
- ABRAXAS1 (abraxas 1, BRCA1 A complex subunit)
- ATM (ATM serine/threonine kinase)
- BARD1 (BRCA1 associated RING domain 1)
- BRCA1 (BRCA1 DNA repair associated)
- BRCA2 (BRCA2 DNA repair associated)
- BRIP1 (BRCA1 interacting DNA helicase 1)
- CDKN2A (cyclin dependent kinase inhibitor 2A)
- CHEK2 (checkpoint kinase 2)
- MRE11 (MRE11 double strand break repair nuclease)
- NBN (nibrin)
- PALB2 (partner and localizer of BRCA2)
- PTEN (phosphatase and tensin homolog)
- RAD50 (RAD50 double strand break repair protein)
- RAD51C (RAD51 paralog C)
- RAD51D (RAD51 paralog D)
- STK11 (serine/threonine kinase 11)
- TP53 (tumor protein p53)
- XRCC2 (X-ray repair cross complementing 2)

Gene set: PMC5360195-main.nxml--TEST DDR GENE DDR1
Study: PMC5360195
